Organism: Homo sapiens
Source: Enrichr library BioPlex 2017
Set type: proteins that physically interact with the named protein or belong to its complex
Resource: http://bioplex.hms.harvard.edu/

Genes (10):
GRK2 KLHL13 PPP1CA PPP1CB PPP1CC PPP1R7 PXDNL ZNF24 ZNF564 ZNF627

Set: PPP1R16B
